# leukocyte

Organism: Mus musculus
Source: TISSUES (Jensen lab), knowledge channel; confidence from 1 to 5
Aspect: BrendaTissueOBO

Any of the blood cells that are colorless, lack hemoglobin, contain a nucleus, and include the lymphocytes, monocytes, neutrophils, eosinophils, and basophils.

Genes annotated directly (2):
- Pik3cd (phosphatidylinositol-4,5-bisphosphate 3-kinase catalytic subunit delta): confidence 4, UniProtKB-RC
- Cmtm8 (CKLF-like MARVEL transmembrane domain containing 8): confidence 4, UniProtKB-RC

Further genes annotated to more specific terms (81):
- Arhgap23 (Rho GTPase activating protein 23)
- Fpr3 (formyl peptide receptor 3)
- Gzmg (granzyme G)
- Uhrf1 (ubiquitin-like, containing PHD and RING finger domains, 1)
- Fbxl20 (F-box and leucine-rich repeat protein 20)
- Pcna (proliferating cell nuclear antigen)
- Pick1 (protein interacting with C kinase 1)
- Gimap5 (GTPase, IMAP family member 5)
- Lrp10 (low-density lipoprotein receptor-related protein 10)
- Mapk8 (mitogen-activated protein kinase 8)
- Cysltr1 (cysteinyl leukotriene receptor 1)
- Tnfsf9 (tumor necrosis factor (ligand) superfamily, member 9)
- Txnrd2 (thioredoxin reductase 2)
- Fyn (Fyn proto-oncogene, Src family tyrosine kinase)
- A3galt2 (alpha 1,3-galactosyltransferase 2)
- Tmed1 (transmembrane p24 trafficking protein 1)
- Dido1 (death inducer-obliterator 1)
- Gzmf (granzyme F)
- Cd47 (CD47 antigen (Rh-related antigen, integrin-associated signal transducer))
- Rassf5 (Ras association (RalGDS/AF-6) domain family member 5)
- Apip (APAF1 interacting protein)
- Il9r (interleukin 9 receptor)
- Pou2f2 (POU domain, class 2, transcription factor 2)
- Map2k2 (mitogen-activated protein kinase kinase 2)
- Map2k1 (mitogen-activated protein kinase kinase 1)
- Ikbkg (inhibitor of kappaB kinase gamma)
- Skap2 (src family associated phosphoprotein 2)
- Bid (BH3 interacting domain death agonist)
- Nampt (nicotinamide phosphoribosyltransferase)
- Mtcp1 (mature T cell proliferation 1)
- Hcls1 (hematopoietic cell specific Lyn substrate 1)
- Stam (signal transducing adaptor molecule (SH3 domain and ITAM motif) 1)
- Icosl (icos ligand)
- Ppp2r2d (protein phosphatase 2, regulatory subunit B, delta)
- Pnliprp2 (pancreatic lipase-related protein 2)
- Sh3glb1 (SH3-domain GRB2-like B1 (endophilin))
- Fcamr (Fc receptor, IgA, IgM, high affinity)
- Itk (IL2 inducible T cell kinase)
- Psmb8 (proteasome (prosome, macropain) subunit, beta type 8 (large multifunctional peptidase 7))
- Cxcr4 (C-X-C motif chemokine receptor 4)
- Tnfsf8 (tumor necrosis factor (ligand) superfamily, member 8)
- Zfp598 (zinc finger protein 598)
- Myl10 (myosin, light chain 10, regulatory)
- Tespa1 (thymocyte expressed, positive selection associated 1)
- Crlf2 (cytokine receptor-like factor 2)
- Pkhd1l1 (polycystic kidney and hepatic disease 1-like 1)
- Ppp2r5c (protein phosphatase 2, regulatory subunit B', gamma)
- Rfxank (regulatory factor X-associated ankyrin-containing protein)
- Cd5 (CD5 antigen)
- Themis (thymocyte selection associated)
- Mapk9 (mitogen-activated protein kinase 9)
- Tfam (transcription factor A, mitochondrial)
- Naa10 (N(alpha)-acetyltransferase 10, NatA catalytic subunit)
- Nup160 (nucleoporin 160)
- Alyref (Aly/REF export factor)
- Tgtp2 (T cell specific GTPase 2)
- Bcl2l1 (BCL2-like 1)
- Glg1 (golgi apparatus protein 1)
- Lat (linker for activation of T cells)
- Pear1 (platelet endothelial aggregation receptor 1)
- Gpr65 (G-protein coupled receptor 65)
- Gzme (granzyme E)
- Grb2 (growth factor receptor bound protein 2)
- Traip (TRAF-interacting protein)
- Il23a (interleukin 23, alpha subunit p19)
- Ube4b (ubiquitination factor E4B)
- Plcg1 (phospholipase C, gamma 1)
- Snrpc (U1 small nuclear ribonucleoprotein C)
- Lsp1 (lymphocyte specific 1)
- Fmnl1 (formin-like 1)
- Cd6 (CD6 antigen)
- Penk (preproenkephalin)
- Map4k1 (mitogen-activated protein kinase kinase kinase kinase 1)
- Mapk3 (mitogen-activated protein kinase 3)
- Iqgap1 (IQ motif containing GTPase activating protein 1)
- Wdr12 (WD repeat domain 12)
- Tgtp1 (T cell specific GTPase 1)
- Fgl2 (fibrinogen-like protein 2)
- Ccr10 (C-C motif chemokine receptor 10)
- Ptprc (protein tyrosine phosphatase receptor type C)
- Fig4 (FIG4 phosphoinositide 5-phosphatase)

Identifier: BTO:0000751
Parent terms: is a hematopoietic cell
Child terms with annotated genes: granulocyte (2); lymphocyte (77); monocyte (2)
